Structure: granule cell
Species: Danio rerio
Database: Alliance of Genome Resources curated wild-type expression
Identifier: ZFA:0009070
Synonyms: granule cells
Parent terms: is a CNS neuron (sensu Vertebrata); part of brain
Child terms with annotated genes: cerebellar granule cell (9)
Aspect: zebrafish anatomy

Genes expressed here (35):
- dpysl5b (dihydropyrimidinase like 5b): (Larval:Day 5, RNA in situ) PMID:27615194
- rgs3a (regulator of G protein signaling 3a): (Adult, RNA in situ) PMID:27615194
- prdm8b (PR domain containing 8b): (Larval:Day 5, RNA in situ) PMID:27615194
- dusp5 (dual specificity phosphatase 5): (Larval:Day 5, RNA in situ) PMID:27615194
- grm1a (glutamate metabotropic receptor 1a): (Adult, RNA in situ) PMID:27615194
- lingo4b (leucine rich repeat and Ig domain containing 4b): (Adult, RNA in situ) PMID:27615194
- neurod2 (neuronal differentiation 2): (Larval:Day 5, RNA in situ) PMID:27615194
- aldoca (aldolase, fructose-bisphosphate C, a): (Adult, RNA in situ) PMID:27615194
- uncx4.1 (Unc4.1 homeobox (C. elegans)): (Larval:Day 5, RNA in situ) PMID:27615194
- pax6a (paired box 6a): (Larval:Day 5, RNA in situ) PMID:27615194
- grid2ipa (Grid2 interacting protein a): (Adult, RNA in situ) PMID:27615194
- fgf8a (fibroblast growth factor 8a): (Larval:Day 5, RNA in situ) PMID:27615194
- fat2 (FAT atypical cadherin 2): (Larval:Day 5, RNA in situ) PMID:27615194; (Adult, RNA in situ) PMID:27615194
- neurod6a (neuronal differentiation 6a): (Larval:Day 5, RNA in situ) PMID:27615194
- tlx3a (T cell leukemia homeobox 3a): (Larval:Day 5, RNA in situ) PMID:27615194
- dlg1a (discs large MAGUK scaffold protein 1a): (Larval:Day 5, RNA in situ) PMID:27615194
- neurod1 (neuronal differentiation 1): (Larval:Day 5, RNA in situ) PMID:27615194; (Pharyngula:Prim-5, RNA in situ) PMID:25294126; 1 more
- mapk11 (mitogen-activated protein kinase 11): (Larval:Day 5, RNA in situ) PMID:27615194
- tlx3b (T cell leukemia homeobox 3b): (Larval:Day 5, RNA in situ) PMID:27615194
- cspg5b (chondroitin sulfate proteoglycan 5b): (Larval:Day 5, RNA in situ) PMID:27615194
- nppcl (natriuretic peptide C-like): (Larval:Day 5, RNA in situ) PMID:27615194; (Adult, RNA in situ) PMID:27615194
- reln (reelin): (Larval:Day 5, RNA in situ) PMID:27615194
- nfia (nuclear factor I/A): (Larval:Day 5, RNA in situ) PMID:27615194
- neurod6b (neuronal differentiation 6b): (Larval:Day 5, RNA in situ) PMID:27615194
- cbln12 (cerebellin 12): (Adult, RNA in situ) PMID:27615194; (Larval:Day 5, RNA in situ) PMID:27615194
- camk4 (calcium/calmodulin dependent protein kinase IV): (Larval:Day 5, RNA in situ) PMID:27615194
- si:dkey-35i13.1 (si:dkey-35i13.1): (Adult, RNA in situ) PMID:27615194
- ca8 (carbonic anhydrase 8 (inactive)): (Adult, RNA in situ) PMID:27615194
- hpca (hippocalcin): (Adult, RNA in situ) PMID:27615194
- itpr1b (inositol 1,4,5-trisphosphate receptor, type 1b): (Adult, RNA in situ) PMID:27615194
- camkk2 (calcium/calmodulin dependent protein kinase kinase 2): (Larval:Day 5, RNA in situ) PMID:27615194
- slc17a7a (solute carrier family 17 member 7a): (Larval:Day 5, RNA in situ) PMID:27615194; (Larval:Day 5, immunohistochemistry) PMID:19371731; 1 more
- grik2 (glutamate ionotropic receptor kainate type subunit 2): (Adult, RNA in situ) PMID:27615194
- ndrg3b (ndrg family member 3b): (Larval:Day 5, RNA in situ) PMID:27615194
- pvalb7 (parvalbumin 7): (Adult, RNA in situ) PMID:27615194

Further genes annotated to more specific terms (6):
atxn7, dyrk1aa, dyrk1ab, relnl, sncb, srrm4
